# congenital muscular dystrophy-dystroglycanopathy type A2

Organism: Rattus norvegicus
Source: Rat Genome Database disease ontology annotations
Evidence codes: ISO sequence orthology

A congenital muscular dystrophy-dystroglycanopathy type A that has material basis in homozygous or compound heterozygous mutation in POMT2 on 14q24.3.

Genes annotated directly (1):
- Pomt2 (protein-O-mannosyltransferase 2): ISO from OMIM; ISO from ClinVar PMID:15894594

Identifier: DOID:0111240
Synonyms: congenital muscular dystrophy-dystroglycanopathy with brain and eye anomalies, type A2; MDDGA2; muscular dystrophy-dystroglycanopathy (congenital with brain and eye anomalies), type A, 2; Walker-Warburg syndrome or muscle-eye-brain disease, POMT2-related
Parent terms: is a congenital muscular dystrophy-dystroglycanopathy type A
